Organism: Homo sapiens
Source: Enrichr library Rummagene signatures
Set type: gene sets mined from supplementary tables of open-access papers
Resource: https://rummagene.com/

Labelled down (851):
ABCA1, ABCB10, ABCB5, ABCC2, ABCC6, ABCC9, ABCD4, ABCG4, ABLIM1, ACOT11, ACOX2, ACP4, ACTN3, ADAM11, ADAM33, ADAMTS13, ADAMTS19, ADAMTS2, ADAMTSL1, ADAMTSL2, ADAR, ADARB2, ADCY7, ADGRA1, ADGRD1,
ADGRG6, ADGRL1, ADPRHL1, ADRB1, AFG1L, AGFG2, AGTRAP, AHNAK2, AIPL1, ALDH1L1, ALK, ALOX12, ALOX15, ALPK3, AMH, AMPH, ANKMY1, ANKRD55, ANO7, ANTXR1, APBB1, APC2, APOBEC3B, APOBEC3D, APOBEC3F,
APOBEC3G, APOBEC3H, ARAP3, AREL1, ARFGEF2, ARHGAP1, ARHGAP9, ARHGEF10L, ARHGEF4, ARMC5, ARMC9, ASAP3, ASCC1, ASIC3, ASPHD2, ASTE1, ATG16L2, ATP1A2, ATP1A3, ATP8B2, ATP8B4, B3GAT1, B3GNT2, B3GNT9, B4GALNT3,
B4GALT6, BAG4, BAIAP3, BCL2, BDH1, BEGAIN, BEND4, BEND5, BICC1, BICRA, BNC2, BPIFC, BRME1, BSN, C1QTNF1, C2CD5, C7, CA11, CA4, CABP1, CABP7, CACNA1A, CACNA1D, CACNA1H, CACNA1I,
CACNA2D1, CACNA2D2, CACNB3, CACUL1, CALB1, CALN1, CAMKV, CAMSAP1, CAPN13, CAPN5, CARD10, CASQ1, CASZ1, CBX3, CBX6, CC2D2A, CCDC136, CCDC17, CCDC191, CCDC24, CCDC28B, CCDC33, CCDC62, CCDC63, CCDC74A,
CCDC74B, CCDC82, CCDC90B, CCER1, CCNA2, CCNJL, CCNL2, CD300LF, CD33, CDCA7L, CDH23, CDH24, CDH4, CDH5, CDHR2, CDHR3, CDK14, CDK18, CDK5RAP3, CDKL3, CEACAM1, CEACAM5, CEACAM6, CEACAM7, CEL,
CELF1, CELF2, CELF4, CELF5, CELSR2, CELSR3, CFAP251, CFAP65, CGNL1, CHD1L, CHL1, CHRNA10, CHRNB2, CHRNB4, CHST13, CIITA, CKMT1A, CKMT1B, CLDN18, CLDN20, CMYA5, CNOT12, CNP, CNTN4, CNTNAP1,
COL11A2, COL14A1, COL16A1, COL20A1, COL2A1, COL5A1, COL5A3, COL6A1, COL6A3, COPZ1, CORO1B, CORO2B, CPSF1, CPT1C, CPXM2, CRHR1, CRLF1, CRMP1, CRX, CSTF2T, CTIF, CUL9, CXCL14, CYB561, CYB5R5,
CYBC1, CYP27B1, CYP2D6, CYP2D7, CYP2E1, CYP2F1, CYP2F2P, CYP3A5, DCAF1, DCHS1, DCHS2, DCLK1, DCTN1, DDAH1, DGKQ, DHTKD1, DISC1, DLEC1, DLGAP3, DLX4, DMBX1, DNAAF9, DNAH1, DNAJC16, DNMT3A,
DOCK3, DOCK5, DRAXIN, DRC1, DRC3, DRC7, DSG1, DST, DTNA, DUOX2, DZANK1, ECE1, EFHC1, EFR3B, EGR2, ELAC2, ELMOD1, EMID1, EN1, ENG, ENTPD4, EPB41, EPHA1, EPHA10, EPHB2,
EPN2, ERBB2, ERG, ESPN, ESR1, ESYT3, ETV6, EVA1C, EXOC3L4, F2RL1, FAM124A, FAM161A, FAM186A, FAM20A, FAM227A, FAM234A, FAN1, FBLN2, FBXL17, FBXO41, FBXO46, FGD5, FGF2, FGF4, FGFR1,
FGFR3, FHIP1A, FILIP1, FKBP5, FLNB, FLT4, FLYWCH1, FMN1, FMN2, FOLR2, FOLR3, FOXK1, FOXP1, FRY, FRYL, FSCN2, FSD2, GABRB2, GALM, GALNT18, GAS7, GASK1A, GBE1, GCN1, GCSAM,
GFRA2, GGT1, GGT2P, GGT3P, GGT5, GGTLC1, GGTLC2, GGTLC3, GJD3, GLDC, GLIS1, GLT1D1, GPER1, GPRIN2, GRAMD1B, GREB1, GRID1, GRID2, GRIK3, GRIP1, GRK5, GRM6, GRM7, GUCA1B, GUCY2D,
HCRTR1, HECTD4, HELQ, HEMK1, HES2, HEY2, HFE, HHAT, HHEX, HHLA1, HIP1R, HK2, HLA-DMA, HMGXB4, HOMER1, HRNR, HS3ST4, HSD17B12, HTR2A, ICMT, IFITM10, IFNGR2, IFT172, IFT38, IFT88,
IGFBPL1, IL12RB1, IL12RB2, INCA1, INPP5B, INPP5D, INSR, INTS2, INTS5, INTS9, IQCN, IRS2, ITGA2, ITGB2, ITGB7, ITLN1, ITLN2, ITPRIP, JADE2, KANSL1, KCNB1, KCNG3, KCNH3, KCNH4, KCNK9,
KCNN2, KCNN3, KCNT1, KIAA0232, KIAA1614, KIAA1671, KIF1C, KIF21B, KIF5C, KIRREL1, KLF12, KLF3, KLHDC7B, KLHL35, KLKB1, KMT2A, KMT2D, KNG1, KRT40, KRT85, LAMA5, LBP, LCA5, LILRA1, LILRA2,
LILRA3, LILRA4, LILRA6, LILRB1, LILRB2, LILRB5, LIN28A, LINC02210-CRHR1, LOXL2, LRCH3, LRFN1, LRIG1, LRP5, LRRC17, LRRK1, LRRN1, LSM14B, LTBP1, LTBP2, LZTS1, MAMSTR, MAN1B1, MAN1C1, MAPK8IP2, MAPRE2,
MASP1, MATK, MCAM, MCF2L, MED24, MED31, MEGF10, MEGF6, MEIS3, MEIS3P1, MEIS3P2, MELTF, METAP1D, MICA, MICB, MIER2, MIMS2, MINDY2, MMP15, MMS19, MOB1A, MORC2, MPC2, MPG, MPP2,
MROH9, MS4A7, MT1X, MT2A, MTRFR, MUC16, MUC2, MUC5AC, MUC6, MXRA8, MYB, MYBPC2, MYBPHL, MYH14, MYH7B, MYLK2, MYLK3, MYLK4, MYO15B, MYO18B, MYO1G, MYO5C, MYO7B, MYOM1, MYPN,
NAA16, NADSYN1, NAT10, NAT14, NCAM1, NCF2, NCKAP5, NCS1, NDST3, NECAP2, NEFL, NEMP1, NEO1, NEURL2, NEUROD1, NFAM1, NFIX, NHSL1, NIBAN3, NKPD1, NLRC5, NMI, NOD1, NOL4L, NOP9,
NOS1AP, NOTCH2, NPR1, NPTXR, NR3C1, NR3C2, NRAS, NRG1, NRIP3, NTAN1, NTNG1, NTRK1, NUDCD3, NUDT8, NUGGC, NUP210, OBSCN, OGDH, OGFOD1, OLAH, ONECUT3, OPLAH, OSBP2, OSBPL5, OTOG,
OTOGL, PACS2, PADI4, PALD1, PANK4, PARP12, PARP14, PBX2, PCDH15, PCDHA9, PCED1B, PCNX3, PCSK5, PDE1C, PDE2A, PDE3A, PDE4A, PDE6A, PDZD2, PHF2, PIGZ, PIK3AP1, PIK3R4, PITPNM3, PKD2,
PKD2L2, PLA2G4F, PLAGL2, PLAUR, PLCB2, PLCD1, PLEKHA2, PLEKHG4, PLK5, PLOD3, PLXNA4, PLXNB1, PLXNB2, PMEPA1, PMM1, PNKP, POU5F1, POU5F1B, PPP1R16B, PPP1R9B, PRDM1, PRDM14, PRDM16, PRICKLE1, PRKCA,
PRKCQ, PRKN, PRMT8, PROM2, PROX1, PRR19, PSD2, PSD3, PSG1, PSG3, PSG4, PSG6, PSG7, PSG8, PSG9, PTAFR, PTCD3, PTGIS, PTH1R, PTPN23, PTPRM, PTPRN2, PTPRU, PTPRZ1, PYGB,
PYGM, PYY, PYY3, RAB3D, RAD50, RAD51D, RAD9A, RADIL, RAP1GAP2, RAPGEF3, RAPSN, RAVER1, RBFOX3, RBM4, RBPMS2, RCOR2, REG1A, REG1B, RETREG3, RGS11, RIMS4, RIN2, RIOK2, RND2, RNF122,
RNF144A, RNF157, RNF166, RNF182, RNF19A, RNF207, RNF215, ROR1, RPS6KA2, RPS6KL1, RRP9, RSF1, RTL1, RTN4RL2, RUBCNL, RUSF1, RYR2, S1PR3, S1PR5, SACK1C, SACS, SALL2, SAMD11, SAMD14, SAMD4A,
SBK1, SCN3A, SCN3B, SCN4A, SCN8A, SCRN1, SCUBE2, SDK1, SEC14L5, SEMA3D, SEMA3G, SEMA4G, SEMA5A, SERPINF2, SERTAD3, SETD5, SGSM1, SH2D7, SH3TC1, SHANK3, SHBG, SIDT1, SIGLEC6, SIPA1L1, SIRPD,
SLA2, SLC12A5, SLC12A6, SLC16A10, SLC22A8, SLC25A12, SLC25A23, SLC25A4, SLC35F1, SLC37A1, SLC5A9, SLC6A6, SLC6A7, SLC8A3, SLCO1A2, SLCO1C1, SLX4IP, SMARCD1, SMCR8, SMG8, SMIM5, SMPD3, SNX32, SP7, SPATA21,
SPATA22, SPDYE4, SPHK1, SPOCD1, SPRED1, SPTAN1, SPTB, SRGAP2, ST8SIA5, STARD9, STK10, STK36, STX16, STYX, SUGP1, SUGP2, SULF2, SUSD2, SVOP, SYN3, SYNDIG1L, SYT14, SYT5, SYTL1, SZT2,
TAF1C, TANGO6, TAPBPL, TBC1D10C, TBC1D16, TBCD, TBX1, TBX19, TCAF2, TCAF2C, TCF4, TCF7, TCN2, TCTN1, TEC, TEF, TEK, TEPSIN, TFAP2B, TG, TGM3, THBS2, THOC5, TIAM1, TLE2,
TLL2, TMC4, TMCO5A, TMED1, TMEM132B, TMEM141, TMEM151B, TMEM229B, TMEM50B, TMPPE, TMPRSS9, TNFRSF10A, TNFRSF10B, TNFRSF10C, TNFRSF10D, TNFRSF1A, TNFRSF8, TNFSF13B, TNFSF15, TNNT2, TNXA, TNXB, TOR4A, TPD52L2, TRAIP,
TRAPPC12, TRAPPC9, TRIB1, TRIM25, TRPM3, TRPM5, TRPS1, TSPOAP1, TTBK2, TTYH3, UBAP2, UBASH3B, UBFD1, UCKL1, ULK2, ULK3, UMODL1, UNC45B, URM1, UROC1, USP13, USP36, VASH2, VDR, VILL,
VPS13B, VPS13D, VSTM4, VTI1B, VWA5B1, VWA5B2, VWA7, VWDE, WDFY4, WDR81, WDR87, WHRN, XRN1, YY1, ZBTB20, ZBTB42, ZBTB7C, ZBTB8B, ZC3H11A, ZC3H11B, ZDHHC11, ZDHHC11B, ZEB2, ZFP90, ZFTRAF1,
ZKSCAN3, ZKSCAN4, ZMYM2, ZNF117, ZNF142, ZNF148, ZNF18, ZNF202, ZNF263, ZNF276, ZNF445, ZNF490, ZNF524, ZNF541, ZNF595, ZNF652, ZNF708, ZNF710, ZNF716, ZNF718, ZNF726, ZNF728, ZNF732, ZNF764, ZNF90,
ZSCAN25

Gene set: PMC9528977-supp Gr.276665.122 Supplemental Table S3.xls-T Epi Vs C Epi Down-Down-regulated DEG Between Control And Glucocorticoid Treated Embryos In Epiblast
Study: PMC9528977
